GO term: fatty acid primary amide biosynthetic process
Species: Bos taurus
Database: Gene Ontology annotations
Description: The chemical reactions and pathways resulting in the formation of a fatty acid primary amide.
Identifier: GO:0062112
Synonyms: FAPA biosynthesis; FAPA biosynthetic process; fatty acid amide biosynthesis
Parent terms: is a fatty acid primary amide metabolic process; is a fatty acid derivative biosynthetic process
Aspect: biological process
Evidence codes: ISS sequence or structural similarity

Genes annotated directly (1):
- PAM (peptidylglycine alpha-amidating monooxygenase): involved in, ISS
